microRNA set: RPL35A
Species: Homo sapiens
Database: miEAA, miRTarBase mature

microRNAs (29):
hsa-let-7a-5p, hsa-miR-652-3p, hsa-miR-125b-5p, hsa-miR-125a-5p, hsa-miR-6840-3p, hsa-miR-22-3p, hsa-miR-6830-5p, hsa-miR-6858-3p, hsa-miR-4476, hsa-miR-7843-3p, hsa-miR-6891-5p, hsa-miR-1247-5p, hsa-miR-324-3p, hsa-miR-193a-5p, hsa-miR-6876-5p, hsa-miR-4433a-3p, hsa-miR-766-3p, hsa-miR-4786-3p, hsa-miR-1233-3p, hsa-miR-6807-5p, hsa-miR-6894-5p, hsa-miR-1301-3p, hsa-miR-1225-3p, hsa-miR-3173-3p, hsa-miR-127-5p,
hsa-miR-665, hsa-miR-338-3p, hsa-miR-4533, hsa-miR-31-5p
